Organism: Homo sapiens
Source: ChEA3, ARCHS4 co-expression library
Content: the 300 genes whose expression follows the factor's most closely across public RNA-seq samples

Co-expressed genes (300):
ZYX, GNAI2, LRP10, SBNO2, VASP, GNB2, PPP1R9B, GRINA, SH3BP5L, ARAP1, ZBTB7B, LASP1, CIC, RAB5C, PPP1R18, NUCB1, TNFRSF1A, NADK, PNPLA6, ATXN7L3, MBOAT7, ZDHHC18, EFHD2, SPI1, RAB35,
ZNF865, TLN1, SIRPA, PXN, PPP1R12C, PRKACA, OGFR, PHC2, RXRA, ERF, PLEKHM2, PBX2, TGFB1, FBRS, XPO6, EHBP1L1, PLEKHO2, WDTC1, NACC1, ARHGEF2, MINK1, ARRB2, MAP7D1, CHPF2, ABTB1,
SLC6A6, ISY1-RAB43, RARA, STK40, SCAF1, MYO9B, PGAP6, LAMP1, ELF4, TMEM259, NFAM1, ARHGDIA, CSNK1G2, UPF1, MYH9, PKN1, HCK, TRIM8, INPPL1, MED25, FMNL1, KLF16, IMPDH1, GMIP, SECTM1,
GRK2, TKT, TCIRG1, NDST1, TAOK2, BAG6, PIP5K1C, SDF4, FLII, CEBPB, CAPNS1, FLNA, WDR1, PPP6R1, LILRB3, MAP3K11, SZRD1, WAS, CTDNEP1, CEACAM3, CXCR1, PACS1, SLC16A3, ITPK1, RAPGEF1,
STAT6, ZFAND3, SKI, NIBAN2, BCL9L, R3HDM4, GSK3A, RAB1B, PRKCSH, MARK2, TRIM25, PITPNM1, ACTN1, RPS6KA4, SH3BP1, OSCAR, DNAJC5, CHMP4B, NCF2, GRN, NBEAL2, TMEM184B, BTBD2, ARHGEF11, MYO1F,
PTPN23, RAB43, PNPLA2, REXO1, DNM2, SHKBP1, STRN4, U2AF2, FURIN, MSN, DCAF15, ANXA11, ADAM8, LMF2, NCF1C, AKT1, MYO1C, HDAC7, PLXNB2, PILRA, PDLIM7, TNFRSF10C, SBF1, ULK1, PLPPR2,
TPD52L2, LILRB2, ATP6V0C, NELFB, CENPB, FPR1, MGAT1, ERGIC1, MAPKAPK2, SH3GL1, MAP3K3, MLLT1, MOGS, PRKCD, ANAPC2, DHX34, CXCR2, MVP, DOK3, C5AR1, CTDSP1, MMP25, PCNX3, DYSF, ADGRG3,
IGF2R, LRRC25, CSK, TNIP1, GNB1, AKT1S1, ARF3, YKT6, PRRC2A, CLCN7, TIMP2, AP5B1, APH1A, ZNF787, GRK6, CLPTM1, KDM5C, TYK2, MAN2B1, SMG5, ABHD17A, ZC3H7B, ADGRE5, NCOR2, FGR,
PRR12, FAM157A, EML3, INTS1, RIN3, PSAP, MAFK, ARFGAP1, MGAT4B, GLT1D1, NCF1, FLOT2, ZMIZ2, EHD1, TRAF7, GANAB, ZDHHC8, CNN2, AP2A1, SUPT6H, HLA-A, HLA-B, NCF1B, ECE1, ANKRD52,
SIGLEC5, DGCR2, SLC12A4, GAA, SEPTIN9, ARAP3, DAPK3, SUN2, ABCD1, TBC1D9B, ATN1, SART1, NFE2L1, CNOT12, GPSM3, FRAT2, INF2, ZDHHC7, ARHGEF18, ADGRE3, CANT1, CFP, BCL3, ZSWIM8, NCF4,
ZDHHC5, WBP2, NMTRS-TGA3-1, IGHD1-1, IGHD1-14, IGHD1-20, IGHD1-26, IGHD1-7, IGHD1OR15-1A, IGHD1OR15-1B, IGHD2-21, IGHD4-11, IGHD4-17, IGHD4-23, IGHD4-4, IGHD4OR15-4A, IGHD4OR15-4B, IGHD5-12, IGHD5-18, IGHD5-24, IGHD5-5, IGHD5OR15-5A, IGHD5OR15-5B, IGHD6-13, IGHD6-19,
IGHD6-25, IGHD6-6, IGHD7-27, IGHVIII-22-2, TRBD1, TRDD1, TRDD2, TRDD3, TRIM60P10Y, ELOCP4, IGHD3OR15-3A, IGHD3OR15-3B, YPEL3, TSPY21P, ITGB2, ELOCP13, CSF3R, KRTAP5-14P, PTPA, LFNG, YWHAEP2, FRAT1, ALOX5, CYTH4, ANXA6

Transcription factor: TFE3 (transcription factor binding to IGHM enhancer 3)
